malaria
Xenopus tropicalis, Alliance of Genome Resources disease annotations

A parasitic protozoa infectious disease characterized as a vector-borne infectious disease caused by the presence of protozoan parasites of the genus Plasmodium in the red blood cells, transmitted from an infected to an uninfected individual by the bite of anopheline mosquitoes, and characterized by periodic attacks of chills and fever that coincide with mass destruction of blood cells and the release of toxic substances by the parasite at the end of each reproductive cycle.

Identifier: DOID:12365
Synonyms: ICAM1-RELATED CONDITION; induced malaria; MALS; marsh fever; NCR3-RELATED CONDITION; NOS2-RELATED CONDITION
Parent terms: is a parasitic infectious disease; is a parasitic protozoa infectious disease
Child terms with annotated genes: Plasmodium falciparum malaria (28); cerebral malaria (2)
Evidence codes: IEA electronic annotation

Associated genes (51):
- LOC100494743 (intercellular adhesion molecule 5): implicated via orthology, IEA based on Icam1 (Mmu); IEA based on ICAM1 (Hsa)
- LOC100490602 (natural cytotoxicity triggering receptor 3): implicated via orthology, IEA based on NCR3 (Hsa)
- hbe1.2 (hemoglobin subunit epsilon gene 2): implicated via orthology, IEA based on HBB (Hsa)
- pklr (pyruvate kinase L/R): implicated via orthology, IEA based on PKLR (Hsa); IEA based on Pklr (Mmu)
- slc19a1 (solute carrier family 19 (folate transporter), member 1): implicated via orthology, IEA based on SLC19A1 (Hsa)
- cd36 (CD36 molecule (CD36 blood group)): implicated via orthology, IEA based on CD36 (Hsa)
- MGC147231 (uncharacterized protein MGC147231): implicated via orthology, IEA based on NCR3 (Hsa)
- LOC100494460 (Fc receptor-like protein 2): implicated via orthology, IEA based on FCGR2A (Hsa), FCGR2B (Hsa), Fcgr2b (Mmu); IEA based on FCGR2A (Hsa)
- LOC101735171 (hemoglobin subunit beta-2): implicated via orthology, IEA based on HBB (Hsa)
- ncr3 (natural cytotoxicity triggering receptor 3): implicated via orthology, IEA based on NCR3 (Hsa)
- ifng (interferon gamma): implicated via orthology, IEA based on Ifng (Mmu)
- LOC108646195 (uncharacterized LOC108646195): implicated via orthology, IEA based on Icam1 (Mmu)
- LOC108644500 (intercellular adhesion molecule 3): implicated via orthology, IEA based on Icam1 (Mmu)
- g6pd (glucose-6-phosphate dehydrogenase): implicated via orthology, IEA based on G6PD (Hsa)
- aqp4 (aquaporin 4): implicated via orthology, IEA based on Aqp4 (Mmu)
- LOC116410509 (natural cytotoxicity triggering receptor 3-like): implicated via orthology, IEA based on NCR3 (Hsa)
- fcrlb (Fc receptor like B): implicated via orthology, IEA based on FCGR2A (Hsa), FCGR2B (Hsa), Fcgr2b (Mmu); IEA based on FCGR2A (Hsa)
- LOC100494903 (intercellular adhesion molecule 5): implicated via orthology, IEA based on Icam1 (Mmu); IEA based on ICAM1 (Hsa)
- cbs (cystathionine-beta-synthase): implicated via orthology, IEA based on CBS (Hsa)
- dmbt1l (deleted in malignant brain tumors 1 protein like): marker via orthology, IEA based on CD163 (Hsa)
- slc4a1 (solute carrier family 4 member 1 (Diego blood group)): implicated via orthology, IEA based on SLC4A1 (Hsa)
- cd36l (CD36 molecule (thrombospondin receptor)-like): implicated via orthology, IEA based on CD36 (Hsa)
- cish (cytokine inducible SH2 containing protein): implicated via orthology, IEA based on CISH (Hsa)
- fcgr1 (Fc receptor, IgG, high affinity I): implicated via orthology, IEA based on FCGR2A (Hsa), FCGR2B (Hsa), Fcgr2b (Mmu); IEA based on FCGR2A (Hsa)
- LOC116406860 (Fc receptor-like protein 3): implicated via orthology, IEA based on FCGR2A (Hsa), FCGR2B (Hsa), Fcgr2b (Mmu); IEA based on FCGR2A (Hsa)
- apoe (apolipoprotein E): implicated via orthology, IEA based on APOE (Hsa)
- gypc (glycophorin C (Gerbich blood group)): implicated via orthology, IEA based on GYPC (Hsa)
- LOC100491693 (uncharacterized LOC100491693): implicated via orthology, IEA based on TIRAP (Hsa)
- LOC116410507 (natural cytotoxicity triggering receptor 3-like): implicated via orthology, IEA based on NCR3 (Hsa)
- xilr2 (Ig-like receptor 2): implicated via orthology, IEA based on KIR3DS1 (Hsa)
- ank1 (ankyrin 1): implicated via orthology, IEA based on Ank1 (Mmu)
- fcrla (high affinity immunoglobulin gamma Fc receptor I): implicated via orthology, IEA based on FCGR2A (Hsa); IEA based on FCGR2A (Hsa), FCGR2B (Hsa), Fcgr2b (Mmu)
- hbg2 (hemoglobin subunit gamma 2): implicated via orthology, IEA based on HBB (Hsa)
- ctla4 (cytotoxic T-lymphocyte associated protein 4): marker via orthology, IEA based on CTLA4 (Hsa)
- xilr1 (Ig-like receptor 1): implicated via orthology, IEA based on KIR3DL1 (Hsa), KIR3DS1 (Hsa)
- LOC116410504 (natural cytotoxicity triggering receptor 3-like): implicated via orthology, IEA based on NCR3 (Hsa)
- tirap (toll-interleukin 1 receptor (TIR) domain containing adaptor protein): implicated via orthology, IEA based on TIRAP (Hsa)
- hbe1 (hemoglobin subunit epsilon 1): implicated via orthology, IEA based on HBB (Hsa)
- hmox1 (heme oxygenase 1): implicated via orthology, IEA based on Hmox1 (Mmu)
- XB5745823 (uncharacterized XB5745823): implicated via orthology, IEA based on HBB (Hsa)
- LOC116410508 (uncharacterized LOC116410508): implicated via orthology, IEA based on NCR3 (Hsa)
- tbx21 (T-box 21): marker via orthology, IEA based on TBX21 (Hsa)
- LOC116410505 (natural cytotoxicity triggering receptor 3-like): implicated via orthology, IEA based on NCR3 (Hsa)
- LOC100487834 (aquaporin-4): implicated via orthology, IEA based on Aqp4 (Mmu)
- tnf (tumor necrosis factor): implicated via orthology, IEA based on TNF (Hsa)
- ephb3 (EPH receptor B3): marker via orthology, IEA based on Ephb3 (Rno)
- foxp3 (forkhead box P3): marker via orthology, IEA based on FOXP3 (Hsa)
- XB5960289 (provisional ortholog of Fc receptor like 4): implicated via orthology, IEA based on FCGR2A (Hsa); IEA based on FCGR2A (Hsa), FCGR2B (Hsa), Fcgr2b (Mmu)
- LOC100494132 (Fc receptor-like protein 6): implicated via orthology, IEA based on FCGR2A (Hsa); IEA based on FCGR2A (Hsa), FCGR2B (Hsa), Fcgr2b (Mmu)
- LOC116406858 (high affinity immunoglobulin gamma Fc receptor I-like): implicated via orthology, IEA based on FCGR2A (Hsa); IEA based on FCGR2A (Hsa), FCGR2B (Hsa), Fcgr2b (Mmu)
- nos2 (nitric oxide synthase 2): implicated via orthology, IEA based on NOS2 (Hsa)

Further genes annotated to more specific terms (20):
abo, abo.2, abo.4, ace2, adamts13, cast, ccl4, il10, LOC100490385, LOC100491571, LOC100491742, LOC100491908, LOC100492907, LOC101730710, LOC101734865, LOC105946710, LOC116406760, mbl2, mhc2-dab, nrg1
